# ligand-gated monoatomic cation channel activity

Organism: Sus scrofa
Source: Gene Ontology annotations
Aspect: molecular function
Evidence codes: IEA electronic annotation

Enables the transmembrane transfer of an inorganic cation by a channel that opens when a specific ligand has been bound by the channel complex or one of its constituent parts.

Genes annotated directly: enables, IEA (4):
ZACN CNGB1 CNGB3 BEST2

Further genes annotated to more specific terms (108):
RYR1, CNGA4, CCDC51, HTR3A, CHRND, KCNJ2, P2RX2, CALHM1, HTR3B, CHRNA10, KCNJ15, TMEM63C, HCN2, ASIC3, CATSPER2, ITPR2, TMEM63A, KCNN4, KCNN2, P2RX3, ASIC2, ASIC4, GRIN2B, CHRNA7, TPCN1,
KCNT2, KCNJ3, MCOLN2, ASIC1, TRPM5, CHRNA6, P2RX5, PKD2L1, KCNMB3, TRPM8, CHRNA5, HTR3C, KCNE2, KCNJ13, KCNK1, KCNJ4, CHRNB1, KCNMB2, CNGA2, KCNJ8, LOC100156142, CHRNB3, TPCN2, CNGA3, AQP1,
CHRNA2, KCNJ5, CNGA1, CHRNB2, KCNJ12, KCNMB4, KCNMB1, RYR2, KCNH3, ITPR1, KCNJ6, ANO10, CHRNG, HCN1, CATSPER1, ITPR3, MCOLN1, GRIK2, TRPM2, SCNN1A, HCN4, CHRNA4, KCNMA1, KCNN1, TRPA1,
LOC100512810, CHRNA1, TMEM63B, P2RX4, KCNJ11, GRIN2A, RYR3, GRIK5, GRIK3, BNIP1, CATSPER4, KCNJ9, KCNN3, KCNJ16, P2RX1, TRPM4, SCNN1B, GRIN2D, A0A287A3M1, CHRNA9, P2RX6, KCNJ1, KCNJ10, CHRNA3, P2RX7,
KCNH7, SCNN1G, SCNN1D, KCNH2, ASIC5, KCNJ14, GRIN1, MCOLN3

Identifier: GO:0099094
Parent terms: is a monoatomic cation channel activity; is a ligand-gated monoatomic ion channel activity
Child terms with annotated genes: extracellularly ATP-gated monoatomic cation channel activity (7); intracellularly cyclic nucleotide-activated monoatomic cation channel activity (10); calcium-activated cation channel activity (20); intracellular sodium-activated potassium channel activity (1); inward rectifier potassium channel activity (21); ligand-gated sodium channel activity (15); acetylcholine-gated monoatomic cation-selective channel activity (15); serotonin-gated monoatomic cation channel activity (5); mitochondrial ATP-gated potassium channel activity (1); chloride-activated potassium channel activity (1); intracellularly phosphatidylinositol-3,5-bisphosphate-gated monatomic cation channel activity (2); ligand-gated calcium channel activity (22)
